Transcription factor: efl-1 (E2F/DP family winged-helix DNA-binding domain-containing protein)
Organism: Caenorhabditis elegans
Source: TF2DNA, genes with a predicted binding site upstream (part 2 of 3)

Predicted targets, continued:
efl-1, R148.5, ncr-2, Y75B8A.6, F22F1.2, marg-1, T07F8.4, C09E7.4, ZK1055.3, ccep-97, lin-49, K04H8.3, wdr-5.3, hst-1, ebp-2, gei-14, grsp-1, col-56, hasp-1, marc-4, cey-4, ttr-10, F11C7.6, cutl-9, smc-5,
rpn-11, Y27F2A.9, sep-1, fbxc-15, Y59H11AR.4, rme-2, rps-27A, acs-17, npp-9, T21C9.9, str-260, prhg-1, fdgt-2, R02F11.1, srw-133, svh-1, lev-10, T01B10.5, plk-1, spp-14, Y49E10.10, T22H2.4, Y19D10A.4, mrps-28, eral-1,
M01H9.5, F52B5.7, sri-66, taf-6.1, F10D11.2, Y47H9C.15, srj-13, F13B9.2, cox-5B, gldi-1, dis-3, fkb-6, mpst-7, F32D8.8, plc-3, osta-2, Y55F3C.4, rpac-40, Y54E10BR.2, Y66D12A.3, K10D11.7, str-254, ztf-13, sre-32, nse-1,
Y54F10BM.12, uvs-1, Y51A2D.21, com-1, K06A9.2, npp-19, seb-2, T03F6.9, clec-104, sri-13, ell-1, Y49F6B.8, M163.11, let-858, rnf-126, abf-6, tmc-2, Y105C5B.19, F46C8.3, drl-1, srw-136, srr-6, nhr-124, F59A2.5, F21D5.7,
C49A9.6, C01G12.3, eelo-2, unc-24, clec-8, skr-12, xrn-1, F19G12.2, C10H11.7, srh-240, Y113G7A.12, lag-2, K09F6.5, C17E4.1, spp-3, disl-2, Y32G9B.1, B0001.2, znf-474, clc-23, wee-1.3, uev-2, F43G6.10, C17G10.6, C25F9.11,
che-11, cua-1, Y82E9BL.5, jac-1, meg-1, F02D8.4, dmd-8, oig-1, Y48G8AL.13, nmy-2, pdha-1, C08F11.3, ptpn-22, wht-7, C09F9.1, set-33, C36B7.2, inx-16, npp-13, F32B5.7, F11D11.4, Y87G2A.18, gvd-1, str-4, chch-3,
mrps-18.C, gln-6, nlp-76, spig-1, lgc-4, cpt-2, chtl-1, F27C1.11, ints-1, mltn-7, aspm-1, Y94A7B.11, lipl-7, C05B5.11, Y53F4B.18, hot-9, algn-7, Y105C5A.10, gtnt-31, Y73F8A.14, Y79H2A.12, F56D6.13, gpx-7, pitr-2, mam-8,
hex-3, snx-13, C45G3.4, herc-1, rpl-28, mdf-2, adsl-1, ccd-5, Y25C1A.14, phf-33, srb-19, idpp-13, gpcp-1, clec-254, meg-3, gtbp-1, gtnt-36, nse-4, srw-137, him-17, T10C6.6, K02E2.7, syd-2, C29G2.1, dhs-19,
srd-30, fbxc-55, F58H1.8, col-133, tag-266, ndus-8, cdap-2, col-140, nhr-69, endu-1, mab-7, pid-3, Y38E10A.2, F26D11.12, scl-13, F42G4.2, F28F5.4, tpi-1, clec-242, eef-2, F40G9.6, Y69A2AR.1, C06A12.3, fars-2, tra-4,
shq-1, R13D11.1, bus-10, C05E4.15, F10D7.3, try-5, Y38F2AR.13, ciao-1, W08E12.2, ZK6.8, F56A8.8, rsp-8, egl-45, F42H10.6, rpb-12, fbxa-184, ceh-45, fbxa-142, Y32B12B.2, gly-13, cnc-1, F53H2.3, C49C3.6, F33G12.7, rpl-37.2,
T19C4.24, nhr-35, Y50D4A.5, sdc-3, spk-1, clec-44, ptps-1, srg-61, math-32, C17F4.3, Y51B9A.7, ZK822.10, mlck-1, C08E3.13, nhr-217, C16E9.2, K06H6.5, fbxb-98, F48C1.3, xpa-1, srh-182, F22H10.2, skr-21, bath-26, srx-74,
unc-58, H05C05.2, rml-4, str-64, ZK899.2, tnt-4, Y54G2A.40, hlh-1, F25A2.1, C48B4.3, mig-22, bgnt-1.2, mcm-10, rol-6, F47B3.4, B0261.6, T02E1.7, smg-8, ZC449.2, Y37D8A.16, srg-19, W05H5.2, nex-2, C35C5.10, T19H12.2,
C34B4.2, C25E10.5, T24E12.10, slc-17.5, srh-204, Y48A5A.3, xol-1, arx-4, Y51B9A.6, vha-12, C50F2.7, algn-5, csn-4, egas-2, Y56A3A.7, misc-1, F36A2.14, srz-103, ZK809.9, cdk-4, lin-48, bed-2, F43C11.8, kbp-3, mop-25.3,
R12C12.4, D2096.6, hsp-12.6, F46G11.2, nova-1, pbs-1, ugt-19, mrpl-28, taf-3, rpc-11, mltn-9, C17D12.5, C15C7.6, D2005.6, nsun-2, odc-1, phf-10, dnj-21, C08F1.8, mtm-1, sfa-1, F16C3.4, C01B7.3, mec-2, F11E6.6,
mam-7, puf-6, T10E9.4, F36F2.8, der-2, trmt-6, ttm-1, ZK1290.13, ssp-33, ZC155.4, C31C9.7, AC8.11, F58D5.8, clec-255, K09C8.2, Y75B8A.28, Y65B4BR.1, nuo-3, his-48, egrh-1, T04C12.1, K05F1.10, F31D4.2, ubc-16, ivns-1,
ZC328.5, F45G2.7, gna-1, sqv-6, K02E2.11, hsf-1, idpp-12, Y46E12BR.1, E04D5.4, fbxc-17, dpy-30, srh-293, spd-5, tbx-37, F44F1.6, Y18H1A.9, gfat-2, ins-27, R160.10, Y64G10A.1, F52E1.17, acs-20, clc-27, C01A2.4, dnj-15,
oac-54, Y111B2A.2, Y61A9LA.12, gst-28, cdc-5L, T27E9.6, nlp-48, mif-4, grl-16, snap-1, nhr-245, nfx-1, tcab-1, C55A1.6, spe-6, ZK643.2, gogo-1, asm-3, K07D4.5, dmsr-3, rip-1, ani-2, 21ur-14652, F38A1.6, vps-32.2,
cpg-8, srd-73, mdt-20, apx-1, T23B5.3, elo-8, elks-1, ZK1053.4, abhd-11.1, C43F9.5, smr-1, R12G8.1, frpr-19, Y105C5B.1, col-126, Y95B8A.6, tni-3, ceh-93, pod-2, F55A3.6, flp-15, cyp-34A8, Y53C12A.10, spt-5, K05C4.2,
ZK856.4, F46H5.3, clec-164, str-185, Y39H10B.2, ZK550.6, Y55F3C.9, clec-215, pde-3, F53E10.6, ephx-1, top-3B, hlh-6, Y35H6.3, Y8A9A.3, slc-30A9, T10B11.5, irld-49, ets-6, F40G9.5, gcn-2, cpt-4, M88.3, Y37F4.5, rgs-11,
tsr-1, F22G12.8, F32B4.5, Y65B4BL.3, sygl-1, C25G4.7, atg-3, F32A5.4, F47F2.1, mrpl-10, erd-2.1, W01B11.6, srz-104, ZK1307.3, Y71G12B.30, F35C11.6, K02E7.7, glh-2, dnbp-1, C08G5.1, bath-44, pot-2, F12F6.17, gtnt-39, C23H5.8,
F35F10.14, nob-1, sre-2, cyk-7, set-20, mps-1, cpsf-2, C11E4.6, ads-1, Y39A1A.20, try-8, B0228.6, ZK1290.14, lury-1, cdh-7, srj-14, flp-33, Y50C1A.2, grd-15, srg-1, ZC247.2, aldo-1, B0564.2, ugt-46, srh-111,
Y70C5A.3, prel-3, tmem-39, dpy-4, fubl-2, scl-1, Y45G5AM.5, rpl-12, W09D6.4, F56D6.6, srh-35, F35C11.5, H03G16.5, B0416.4, R03H10.5, C05D11.13, ule-3, F01G4.6, cat-6, mltn-5, adal-1, cky-1, iglr-1, srw-76, K09B11.5,
pod-1, ZK792.4, Y46E12A.3, Y102A5C.27, ppk-2, F28B4.4, best-8, F49E11.8, clec-121, mesp-1, C03F11.2, H09G03.1, cogc-3, ZK909.7, R03H10.6, srh-177, hsp-6, ifet-1, atg-4.1, nlp-99, Y71H2AM.12, psf-3, best-24, phf-34, affl-2,
T04A11.2, elpc-1, lin-25, srz-8, F26F4.5, lipt-1, col-48, F13D11.4, actl-1, ilys-6, clec-113, hsp-16.2, Y59E9AR.7, C08G5.7, F35H8.1, C15H9.4, slc-25A51, tsp-9, T25G12.1, twf-2, pmr-1, F13H8.11, T19C3.6, mec-18, tbcd-1,
dpy-17, pqn-91, F23H11.5, srd-38, C33C12.10, orc-1, his-57, Y45F10A.7, gid-7, Y16B4A.2, T03F6.3, nhr-47, tmed-4, grif-1, K07F5.16, F22B3.7, ZK858.5, M01B2.10, F41B5.1, his-51, cyp-13A12, pqn-8, R09H10.5, C17F4.8, kbp-4,
fbxa-165, srbc-13, Y54G2A.10, clec-196, fbxa-9, F44E7.5, C01G6.3, lact-9, soap-1, F02H6.3, ckb-2, ZK867.2, pie-1, wdr-46, cdh-1, gpap-1, ZK177.2, C47E8.11, cah-4, prg-1, his-43, F15A4.10, Y17D7B.4, Y18H1A.8, F52H2.5,
C32B5.13, capg-2, Y54G11A.4, dot-1.3, best-16, srb-1, ral-1, nhr-136, nab-1, srsx-28, 21ur-2108, tat-1, K11E8.7, srh-109, C01G10.14, nlp-67, clec-224, cht-6, K06H7.8, Y113G7A.16, cif-1, lact-2, F36D3.14, blos-7, 21ur-15639,
ruvb-2, gar-1, srh-104, unc-38, sre-33, Y52B11B.1, F46F5.13, cor-1, prx-1, spr-3, C44C10.10, nuaf-1, K07A1.4, unc-68, lsm-3, F44B9.8, rnr-2, uaf-1, orc-3, srw-44, F21A3.2, eri-6, irg-5, gtnt-5, M03C11.6,
F53G12.4, str-33, rab-6.1, taf-11.2, srg-24, F33H2.2, nduc-2, Y39G10AR.9, nft-1, F52C6.14, coa-5, kbp-2, osm-9, Y45F10C.1, mei-1, F08D12.3, cyp-33D1, hpo-37, spig-12, frm-8, mrpl-9, srw-95, chin-1, T15D6.11, srz-25,
wrt-3, dhs-13, ifd-1, Y25C1A.13, F20D6.8, F35F11.3, memb-1, hsd-1, cutl-6, ZK262.2, dbd-8, Y47G6A.15, C26D10.3, pat-3, Y17G9B.5, fbxa-97, wdr-60, R07E3.4, W01A8.2, pop-1, nlp-21, spig-16, idpb-5, H06A10.1, W02H5.11,
F48G7.13, acox-1.6, ehbp-1, pitr-6, srsx-19, oma-1, 21ur-13395, rpb-7, F36F12.4, spsb-1, ZC204.17, ZC455.1, spp-17, tag-151, W08F4.5, pad-1, cyp-34A9, pugs-2, fbxa-24, F47D12.6, ZK250.2, D2096.12, rpt-3, F42H10.3, R09E10.5,
fbxc-40, thoc-1, T01D1.7, rack-1, spp-19, F32D1.7, M01G12.6, T04C9.3, lfe-2, Y71A12B.12, egl-44, gsp-1, ZK1127.5, let-754, F55G11.8, Y47G6A.29, C49A1.10, K04C2.3, T06D4.1, lin-61, Y105C5B.1413, cdh-9, clec-50, F53F8.5, gpn-1,
nlp-66, nhr-277, Y53F4B.9, egl-2, cdc-48.1, trpp-10, F44E2.9, C01G8.1, W05H5.1, coq-5, ZK643.5, nhr-265, fip-5, K08E4.8, T28B4.2, Y53G8AM.4, F23D12.2, Y71F9AR.4, Y69A2AR.18, vps-32.1, srab-23, T13F2.2, oac-4, K01D12.10, str-253,
C56C10.11, Y105C5A.1, T14G10.8, Y37A1A.4, R193.2, coq-3, F54E2.4, fbxb-111, lido-12, sng-1, F53A2.3, C39D10.1, ace-1, T07F10.3, rsp-5, asp-14, T25G12.11, nhr-48, Y67D8C.1, rps-8, dbn-1, his-41, W05B5.1, ncs-3, K11H12.8,
C50F4.12, fbxa-46, srx-22, flwr-1, M02B1.3, mboa-7, dnj-4, ZK1240.3, pola-1, T21B4.15, T10B5.10, Y57G7A.1, T13A10.2, pdi-2, Y57E12AL.6, F11A5.6, nhr-212, puf-12, F54H12.5, F18C5.10, H06H21.36, C27F2.9, cfap-20, ZK112.5, Y71G12B.3,
F28C10.1, gst-32, lhfp-4, spat-2, dsl-2, fcho-1, erh-2, pnn-1, F53H1.3, gos-28, R06A10.5, Y67H2A.2, F25D1.8, exos-1, eya-1, mdt-19, sra-34, rpl-34, unc-36, dsb-2, spg-7, kin-14, cng-2, abu-8, numr-2,
pdpr-1, saps-1, irk-1, Y53C10A.6, Y54F10BM.9, col-127, EEED8.14, fbxa-91, comt-5, R08A2.1, ttll-4, F26F2.9, dgn-1, clec-41, C02B10.3, cpt-1, eea-1, W04H10.6, Y4C6B.1, chil-11, myrf-2, Y47D3A.31, C08E8.1, cutl-13, Y25C1A.8,
ran-3, npr-16, W09C3.3, tdrd-3, W02H5.8, tsr-2, D2030.3, prx-13, pash-1, mig-21, eri-7, wrb-1, F47G4.4, msd-1, str-6, gtsf-1, sri-21, Y65A5A.2, wdr-4, ncap-1, C18G1.9, srg-44, asns-2, glb-24, syx-16,
F56A4.10, math-41, T23G5.2, nhr-15, sre-49, str-196, C27A7.8, gly-8, str-247, rpn-8, afmd-2, gmd-2, srh-228, C54D2.6, R06C1.6, vglu-2, R151.1, klp-20, F23F12.3, C04E7.1, grl-26, W04B5.5, mrps-25, F25H2.7, F53H1.4,
K02F6.4, fpn-1.1, twk-5, sre-35, H35B03.1, lpd-7, C30F12.5, fbxa-104, prde-1, tyr-2, Y82E9BR.19, Y47G6A.22, fkh-5, Y54E2A.4, sdz-5, nduf-6, Y49E10.4, ntl-2.1, C14C11.7, Y116F11B.13, C52D10.3, dbd-20, str-208, T07H3.8, pqn-90,
knl-3, C37H5.13, K09H9.5, str-258, C30A5.16, C18H7.13, nhr-193, Y53H1C.3, ZK822.1, Y50D7A.8, K02D10.2, spe-11, ceh-48, pnc-1, W03C9.5, imph-1, W06G6.12, srx-77, cmt-1, C27C12.3, madd-4, tars-1, sec-62, clc-3, ZC15.5,
clec-144, glit-1, bbs-4, adt-2, F37C12.10, F19B10.10, F18A12.7, M199.2, srbc-29, meg-2, T06E6.15, T19C4.5, unc-103, utp-20, C08F11.13, F38B6.4, C05C10.5, cks-1, T05G5.4, F49C5.12, rfgp-1, nstp-4, F17B5.10, C25F9.15, ZK816.3,
grd-2, clec-204, F56A11.6, srdf-2.1, Y45F3A.8, ZC317.1, ttbk-8.1, daf-18, C01G10.4, pid-4, sys-1, Y32H12A.8, sdz-23, unc-104, T14F9.2, srh-180, M02H5.8, R11G1.2, try-9, T22D1.8, fbxc-44, attf-2, Y53G8AM.7, F09G8.5, F44F4.15,
lias-1, hphd-1, F35D2.3, rpl-9, pqn-36, B0393.5, cyn-13, Y57E12B.4, Y19D10A.10, Y38A10A.7, R13A1.3, W03D8.3, ttr-38, swsn-7, sop-3, F01F1.15, gtf-2E1, F55G7.3, ZC21.8, nud-1, F07F6.1, Y57G11C.3, lgc-32, F52D1.2, amn-1,
sluh-7, C18F10.9, trip-4, Y54G11A.1, cpna-4, irld-19, F42C5.5, F36H5.14, F33D4.4, W06G6.20, copg-1, Y66D12A.21, spsb-2, arf-6, ubc-19, F33E11.3, Y76B12C.6, grp-1, T27A10.2, fbxa-145, F43H9.3, M106.8, fbxc-24, ckb-1, serp-1.1,
nas-3, F35C5.4, pho-12, F53C11.5, C14H10.3, F54D12.11, appg-2, nhr-62, T22D1.5, H10E21.4, K07B1.4, T26G10.8, jud-4, Y116F11B.6, btb-4, frpr-21, C08G5.6, glb-29, math-33, W06G6.17, sru-35, rgs-8.1, mif-2, acs-22, Y53F4B.24,
B0496.2, W08E12.7, T09D3.9, btb-11, nhr-225, mans-2, dot-1.1, R12E2.8, F38H4.4, R05H5.3, W09D10.5, zip-3, dlk-1, R102.4, hlh-31, irld-65, nekl-2, gur-3, C07H6.2, selt-1.2, shc-3, nuo-2, T23G7.2, otpl-3, gst-14,
ptr-14, C45B11.5, C16C8.19, his-12, C50B8.4, F18E9.8, fbxb-30, M03F4.4, F13H10.1, F41F3.8, C10A4.7, frpr-6, R06A10.1, R155.4, ZK287.4, D1022.5, npr-17, F37A4.5, M05B5.3, gldr-2, Y105E8B.6, ZK177.1, fat-2, Y69A2AR.28, mbtr-1,
R05D7.1, nssp-18, hpl-1, C28G1.2, nhr-128, gst-8, fbxb-20, nhr-155, pde-12, gnrr-5, T18D3.1, F43G6.7, set-29, DY3.8, rps-15A, col-156, sri-14, nlp-30, col-65, flp-20, Y57A10A.29, Y23H5B.2, C06A12.8, cox-6C, mcd-1,
ostf-4, pab-2, igeg-2, nubp-1, M02E1.1, K04A8.10, F31F6.2, F56F11.2, Y116A8C.9, snr-5, Y41D4B.15, clc-32, unc-119, nep-2, nhr-44, K11D2.1, AC8.4, M03B6.1, F54H12.2, sars-1, dbr-1, F59B10.3, T27E7.1, snt-5, R10E11.6,
F19B2.6, nhr-185, Y52B11A.12, mbl-1, F13H10.6, prp-21, K05F6.12, lido-9, rde-3, F02H6.6, arl-3, cht-1, elpc-3, W10C6.2, rnf-1, F15E6.5, D2005.3, fbxc-29, met-1, nuo-4, R11F4.3, snx-1, F09B9.4, twk-26, nssp-74,
C17D12.9, sek-1, F10A3.4, vps-35, mrps-24, cal-7, srh-212, C27D9.1, Y53F4A.2, elf-1, C41H7.2, Y54F10AR.1, C27F2.7, eef-1A.2, F01D5.8, T24E12.1, F22D3.4, skpt-1, lsm-1, col-2, tric-1B.1, M03F8.5, emb-5, F13A7.7, vamp-7,
lntl-1, fbxa-96, F36H12.9, C28D4.7, C38C3.6, K04F10.2, ZK930.5, glr-8, F52H2.1, F39G3.3, penr-1, ife-1, C18D11.3, pqbp-1.1, Y116A8C.43, dus-2, Y54G2A.73, melo-1, tdpo-1, K09C6.10, fath-1, dhp-2, jmjc-1, Y48C3A.1, act-2,
kbp-5, col-47, lst-6, dmsr-5, lex-1, Y51A2D.8, B0391.3, F26F2.7, T20B5.2, sna-2, C24H11.1, B0403.6, Y34D9A.8, sdc-1, exc-5, wdr-31, F13A2.9, sumv-2, cest-26, enol-1, his-55, T14G11.1, cacn-1, C41D11.3, zig-11,
Y37H2A.7, K11H3.4, erp-44.3, fbxa-218, srz-72, C47E8.4, glb-20, zhp-2, fem-1, vps-4, ethe-1, Y110A7A.7, hhat-1, smim-14, tiar-2, nyn-1, lido-3, C17H12.2, R06B10.2, ZK1067.4, D2030.7, F43G9.13, C09B9.85, fbxc-34, F35H12.1,
pix-1, famh-161, F16H6.8, B0302.2, nas-7, ZK418.5, K08D10.5, Y48C3A.5, W08F4.3, fbxa-143, coh-4, nhr-198, C50C3.19, Y69E1A.4, sru-24, F46F11.7, acbp-6, cyb-3, cisd-3.2, clec-234, ceh-19, ekl-6, mma-1, ccdc-12, pygl-1,
Y45G12B.2, F19C7.5, Y47D3A.34, rfc-4, ZK637.14, F31D5.6, ZK757.2, oac-23, str-103, kqt-3, bed-3, Y40B10B.1, dlg-1, ostd-1, W09G3.7, fipr-22, teg-4, zhit-2, nssp-28, oxi-1, R08E3.3, T25D10.1, nspe-8, T02D1.8, irld-56,
C24H10.2, clec-219, sru-25, T27A10.6, F28C6.5, ubq-1, tag-297, Y73B6BL.45, shk-1, F07F6.2, tag-353, snt-3, nssp-90, era-1, miro-2, mai-2, dct-15, pgs-1, F55B11.7, M163.10, srbc-79, C18B2.5, elt-4, rocf-1, mtm-3,
R02D5.8, sra-35, nas-10, zig-4, hpo-32, F45E12.5, act-5, acy-3, C03C10.7, mei-2, col-186, Y44E3A.1, ncl-1, fkb-1, npp-7, C34D4.2, scpr-1, F35F10.13, F07D3.3, srt-40, his-47, riok-3, F36G3.2, gfi-1, C53D5.5,
C01F1.6, Y73C8B.3, lgc-9, C43F9.4, C34C12.6, cdc-25.2, anmt-1, dmsr-7, nit-1, pdi-6, F13A2.10, pdk-1, cror-1, ppm-1.H, cyn-17, srj-6, eif-3.D, F15A4.5, cysl-2, E03H4.4, F33D11.10, C03D6.1, rbm-7, W03B1.5, dnj-10,
T14B4.3, T23F6.5, nop-1, rab-1, K02E7.1, etfa-1, T04A6.3, akt-2, W03G11.4, nhr-178, idh-1, ZK813.4, spi-3, srz-56, F02C12.3, K08B4.5, rpl-11.2, polh-1, cct-8, srd-33, C07E3.9, nstp-5, nep-18, F48A11.2, T16H12.13,
F49H6.5, epg-6, ubc-18, gsp-3, nssp-73, ZK973.8, warf-1, vha-9, sec-61.G, Y48G1BM.9, kcc-2, Y43D4A.1, ccdc-55, F48A11.4, Y39B6A.25, lipl-1, trap-3, T27A8.3, T16G12.6, lin-9, mxt-1, arrd-4, ani-3, srw-33, syp-5,
R12E2.13, F21H7.5, F09C6.15, K05G3.1, T25F10.3, T02G6.2, Y69A2AR.32, fbxb-45, erp-44.1, cul-3, clc-12, C46C2.3, pam-1, cbp-2, lido-15, nucl-1, C18A11.4, C07A9.9, tin-9.1, C06A1.3, Y45F3A.1, C32H11.4, ZK354.2, sri-78, snf-3,
col-34, T10B5.2, Y38H8A.7, F39F10.5, znf-598, E02H4.4, W03G9.9, rbg-2, sto-6, Y36E3A.2, ZK688.9, Y37D8A.5, Y22F5A.11, M03F8.7, srj-44, sru-33, Y37B11A.3, ddl-3, alh-6, sdz-14, Y6D1A.1, mys-2, srlf-3, C25F6.1, clec-99,
ZK792.5, nmr-1, mrpl-45, Y57A10A.24, spr-1, sdz-7, K09E2.1, srbc-19, T24C12.4, grl-6, T18D3.5, M01G12.10, sas-6, ttc-5, F48F5.6, K04G2.9, ncs-7, F21D9.3, T09E11.9, clec-49, R11F4.1, duox-2, col-121, Y54E10A.11, emb-8,
exp-2, F59A1.6, ugt-11, krr-1, sftb-6, tnsl-1, F56H11.2, lact-7, acl-13, cyp-13A5, Y61A9LA.3, crn-1, F09C6.11, F25B5.3, C33D9.13, rft-2, C13B7.6, nep-9, C04E6.4, Y52D5A.1, T06A4.1, F59A7.12, C01C4.3, D2045.7, gln-5,
symk-1, irld-27, T23F2.4, lotr-1, T01B4.3, sop-2, sun-1, ssp-9, nhr-157, F57B7.2, lido-8, ugt-26, cpg-4, ins-30, pcaf-1, F53F1.4, Y43F8C.7, nhr-197, F09E10.5, F32B5.1, cpg-9, srj-10, elt-1, Y39B6A.1, sru-15,
F13E9.16, tac-1, bgnt-1.8, aak-2, W10C4.1, Y94H6A.7, T10B11.8, glb-28, aexr-3, ddx-27, atg-10, K02F6.1, Y47D3A.5, Y57G7A.5, ztf-16, F54F11.1, C43F9.11, R151.4, nadk-1, rpt-1, K10D11.3, vit-2, T26H5.9, lin-29, sld-2,
oac-21, ugt-4, hlh-2, slc-36.1, R08A2.2, ceh-2, cnnm-1, B0496.1, rha-2, ced-11, sqv-3, fkb-5, C54E10.11, Y51H7C.7, H10E21.1, C01C10.2, ilkp-1, Y7A5A.3, gex-2, F45D3.3, sepa-1, srz-15, F46E10.18, T26A8.4, Y48G9A.7,
C17C3.5, his-44, maf-1, egl-9, ugt-35, fbxa-171, cylc-2, nhr-232, F22E12.3, tin-13, srbc-62, mut-14, ooc-3, Y38F2AL.12, rpc-2, ZK402.1, srdf-2.2, F46F5.1, hrpk-2, rec-1, C15B12.3, ceh-83, C47E12.2, phat-4, cutl-20,
nhr-94, Y111B2A.27, F44D12.8, melo-2, F22B3.10, sec-12, set-19, inx-14, Y73F8A.1159, hpo-29, ccdc-47, ngp-1, C11G10.2, col-41, blos-2, cpg-23, dyf-2, dhs-31, glb-11, php-3, Y19D10A.2, Y66D12A.16, Y37A1A.2, fars-1, F16H6.4,
R03D7.15, srlf-33, nssp-38, C52B9.10, acbp-3, C18D11.10, atm-1, pfd-4, lin-54, F21C10.6, Y54G11A.3, C33A11.2, snu-66, Y1A5A.2, F22E5.17, F56A11.5, mppe-1, trm-1, Y41D4B.6, C35D10.17, F16B12.6, F54B8.4, ptp-5.2, Y71G12B.17, ubc-9,
klp-12, mdt-27, AH6.17, fbxa-197, oig-2, dna-2, K02F6.7, Y54G11A.2, irld-26, fbxa-77, abcf-3, Y65B4A.2, mrp-4, irg-8, C29H12.6, cgef-1, sra-20, Y71G12B.7, ZK616.61, rpa-1, T26E4.7, F46F5.16, Y66D12A.1, Y92H12BM.1, sre-26,
let-99, pgp-5, tebp-2, F18C5.5, F01D5.10, crim-1, dbd-6, F58D5.7, ZC15.1, T11F9.21, spsp-1, C07E3.10, ceh-99, mlt-7, thoc-3, srd-19, iglr-3, pri-1, mppa-1, Y54G2A.26, hlb-1, pdf-1, ztf-9, Y82E9BR.20, gstk-1,
sdz-6, K08E4.7, C53D5.3, ubh-1, T13H5.1, col-174, F47B3.3, str-19, R04A9.3, hid-1, F34D10.8, srz-64, arrd-17, spe-44, C10C6.13, srxa-7, Y73B6BL.44, syg-2, tfg-1, srh-45, ZK783.7, tbc-10, mcm-2, Y61A9LA.7, gtnt-34,
Y24D9A.5, C44C10.5, cdka-1, ugt-40, snrp-200, pugs-8, srh-116, Y56A3A.33, T05B9.2, nkb-2, srx-12, W01A11.7, rab-3, Y48G9A.11, Y106G6D.1, Y40H7A.3, F57H12.5, sol-2, gen-1, T20D4.20, clec-4, F29C12.6, flp-34, parn-1, W04G5.4,
npr-37, Y39B6A.5, his-60, Y57E12AL.2, ZC487.1, fbxc-21, nduf-9, srh-301, D1053.4, F43G6.16, Y51H4A.2, T12A7.2, him-6, Y46G5A.22, nhr-219, W03F11.5, snfc-5, dct-5, nssp-35, cyp-25A4, kcnl-2, ctl-1, ZK795.2, T21B10.3, nfyc-1,
acr-23, idpc-1, R11G10.4, ZK380.5, M57.3, C41D11.9, cutl-2, hmg-20, Y57G11C.1130, F16G10.15, F46C5.4, T12G3.2, bcc-1, Y62H9A.8, mltn-11, Y37A1B.7, C29G2.6, ttc-37, ptd-2, C35E7.10, chl-1, Y108F1.5, C39E9.12, cyp-32B1, F19C7.8,
K06A5.2, eat-5, npp-11, F58H1.5, ztf-17, kca-1, ZK1067.3, rps-19, vars-1, zig-3, rpl-29, H14N18.2, C50C3.1, srz-16, div-1, ZK1037.6, F31E9.6, srbc-77, T10B5.3, F46H5.5, nhr-19, C17E4.19, rike-1, dnj-28, K07H8.5,
parp-1, meic-1, Y46H3A.4, srap-1, nhr-91, lact-3, tag-281, C44E12.1, F28F9.3, fbxb-66, F34H10.1, nhr-77, grd-8, F19B6.3, nol-14, E_BE45912.2, ZK418.10, H05C05.4, twk-43, oig-3, C49C3.8, mrps-12, Y55B1AR.2, acs-1, otpl-6,
C16H3.3, tag-229, R12B2.7, str-63, T06F4.1, pcn-1, Y37H2C.1, T08B2.12, C30G7.4, spp-29, flor-1, H12I13.5, dyc-1, fbxb-25, ztf-11, pax-2, nhr-282, Y111B2A.12, F18E3.10, C56E10.3, alr-1, Y43F8C.23, B0432.10, C10B5.3, snpn-1,
cht-4, Y43F8A.2, mig-10, twk-35, decr-1.1, F54D10.5, C18C4.7, glh-3, Y54G2A.12, F32D8.13, CE7X_3.1, F37C4.7, F41F3.3, str-52, F26F2.2, mom-4, F28B12.6, K05C4.8, ZK666.14, Y49F6B.13, rpl-21, nkcc-1, unc-54, T11F8.5, pugs-6,
T25G3.1, ddx-46, K10G4.10, K01A2.9, ZK1248.19, srw-4, del-5, nog-1, gly-2, C55A6.4, his-65, R10A10.1, E03H4.2, F16G10.13, R11G1.7, T25B9.5, C14A11.9, egrh-3, mbk-1, B0244.11, fipr-19, Y42H9AR.1, best-10, mif-1, W05F2.3,
C02B8.3, par-3, H01G02.1, T10B10.8, F57C7.4, dmsr-8, C51E3.10, ven-1, iscu-1, Y26E6A.3, mrps-7, F59A3.13, K09E9.4, srj-27, ztf-7, F25H5.8, F56H6.4, F21C10.3, eri-1, Y67D8C.6, tag-18, K11H12.11, Y53F4B.1, ccct-1, C01G10.18,
C45B11.9, pole-1, cki-2, lsd-1, fzy-1, lec-1, inx-1, snn-1, lem-3, R11D1.2, sart-3, M01D7.1, Y92H12A.2, msp-64, F21D12.3, ugt-64, C24H12.12, F13B12.6, lys-4, T23F1.3, F02H6.7, ric-8, C50B8.6, ints-8, Y39A1A.22,
srj-57, gtnt-46, vha-11, rpt-6, his-21, srw-10, egl-23, C50D2.1, ptr-12, ndua-7, mrp-7, Y73C8B.1, atg-9, C10A4.10, K08E4.2, emr-1, gst-7, srbc-25, F26F12.8, sig-7, nlp-24, nspd-7, imb-1, cpna-3, mfap-1,
srg-2, acy-4, F53G2.8, rsr-1, imp-1, F30A10.3, C44B12.6, srg-59, suex-1, T23E7.6, dhs-2, dod-6, dyf-6, T13F2.6, fbxa-189, R10H10.4, gmeb-3, Y55D5A.4, tag-307, ins-31, srb-12, grl-4, Y55F3BR.11, smap-1, ZK930.2,
blos-1, F23D12.7, Y61A9LA.10, T15D6.1, hosl-1, clec-60, inx-19, Y71F9AL.2, arrd-6, srlf-35, Y48E1C.1, nrps-1, H10D12.2, F41G4.7, ceh-5, usp-14, F46F5.14, Y51H4A.5, Y73B6BL.14, rbm-3.1, C25G4.2, tag-343, T20D4.16, hst-6, fbxc-36,
haly-1, pals-34, W06B4.2, Y22D7AR.6, 21ur-14945, pro-3, aph-1, puf-4, ZK112.4, C17C3.6, nhr-14, nlp-40, F34D6.1, clec-229, mrpl-40, otub-2, arf-5, M03D4.4, cyp-33C2, spl-2, cgh-1, ipla-7, ing-3, bet-1, tol-1,
his-17, F07B10.4, rplp-2.2, F44B9.9, nspa-10, C16C8.12, unc-31, rgs-8.2, ceh-53, C27C7.5, rotr-1, B0554.1, gcl-1, glb-33, Y69E1A.1, elp-1, drn-1, F54C8.6, F27D4.7, jun-1, C53D6.10, flr-4, hlh-19, gly-14, ZC13.2,
srw-97, toca-2, lip-1, F16B12.5, Y38E10A.8, emc-6, ZK662.6, gpr-1, dsb-1, hmg-4, cpf-1, kin-33, hpo-38, H02F09.2, T12D8.9, B0273.1, Y43F8C.16, eif-2Bdelta, W02G9.4, unc-32, pup-3, pgp-2, K10B4.3, B0025.5, attf-4,
dyf-18, hil-2, nssp-63, E02H9.3, srlf-37, F25E5.9, ZC196.3, Y43F8B.10, str-182, dac-1, pacs-1, Y75B8A.8, gcn-1, kin-20, Y116A8C.44, pafo-1, F26C11.4, T28A11.19, srd-25, hyl-1, cyp-25A1, pes-23, srbc-36, mec-5, Y105C5A.1270,
smcr-8, Y56A3A.30, aex-5, nspf-3, T07D10.1, ztf-27, srh-59, C39B10.7, cpg-2, C48B6.9, mib-1, ndua-2, C06G1.5, srh-16, F25H5.2, Y51A2D.1, acs-10, mcm-4, K03B4.1, F15G9.5, ani-1, unc-17, gclm-1, cyn-3, K01A2.4,
Y116A8C.33, srx-28, ubc-26, reps-1, clec-227, nhr-283, Y53F4B.20, unc-50, hmg-6, F58D5.9, Y46E12A.5, nmy-1, R10E4.7, tag-10, rgs-5, F40G9.9, tceb-3, C08F1.10, srz-37, srh-214, rme-1, T14B1.1, T22C1.12, D1046.4, oac-12,
inx-10, mod-1, C30G12.4, K12D12.4, Y19D10A.8, uso-1, T04F8.2, gst-33, str-188, skih-2, cysl-1, srd-71, C49G7.12, rbr-2, atp-4, srh-266, M163.8, ccpp-6, srx-134, Y43F8C.18, M03E7.3, rabi-1, tag-97, romo-1, pifk-1B,
pfd-3, nhr-74, ceh-39, T11G6.3, mec-15, F45G2.8, B0495.9, T19A5.3, Y71A12B.3, C52D10.1, R02D5.6, clec-202, nhr-188, pqn-13, Y47G6A.13, his-25, lgmn-1, cyc-1, moma-1, txt-4, K02E10.4, imb-3, irld-8, rab-35, far-3,
K07A12.5, apc-10, twk-10, mrrf-1, W03C9.2, ZK546.2, H04M03.3, F59C6.16, F59D12.5, F44E2.10, pigc-1, Y42H9AR.2, R06B10.1, eef-1B.1, cutl-27, Y54E2A.5, Y41C4A.12, T22F7.5, C12D5.4, srd-60, K07G6.1, mrpl-58, eef-1A.1, dapk-1, F33H2.3,
Y66D12A.7, clec-94, dld-1, gst-29, C44H9.6, K10C8.4, F53B1.3, gss-1, nhr-176, str-172, fbxa-76, C49G7.10, twk-11, nssp-48, spv-1, adss-1, eor-2, idpp-9, C46F11.6, Y37H2A.11, szy-2, Y4C6B.3, F53G2.3, fbxa-131, F14F9.8,
fbxl-1, F31B9.3, clec-96, H10D18.1, nra-2, ifa-4, F14H3.9, eel-1, clec-79, srd-40, asns-1, gbas-1, oxa-1, dcaf-13, C53B4.2, try-7, C08F1.11, srt-34, rab-11.2, hum-4, srbc-63, zipt-16, dph-7, sri-5, F11D5.7,
F10E7.2, F58G11.4, Y71H2AM.1, R07C3.3, R12E2.7, ssl-1, F26E4.2, C39F7.5, toc-1, T08D2.8, mrpl-2, srab-3, Y106G6H.6, cyn-5, Y75B12B.11, ZK616.2, hal-2, pax-3, col-46, haf-3, Y105C5A.12, F49H6.15, sup-17, nhr-243, K10D11.2,
ZC513.2, ddx-35, C07G1.7, nbet-1, F12E12.3, F40G9.18, unc-61, rps-6, pdi-3, cbp-3, dot-1.4, slmp-1, T27A8.7, repo-1, rrf-3, C45E1.5, C25A1.16, drr-2, K10C9.1, C54G6.2, F14H3.14, Y38A10A.11, cpx-1, Y116A8C.29, abts-2,
Y51H7C.3, unc-52, F46B3.8, pamn-1, srj-45, gpaa-1, glna-1, sre-38, npp-3, irld-9, F44E2.4, F26F12.2, hsp-4, F36F12.7, srx-13, tag-96, dib-1, col-72, F07G11.7, F54D12.10, ndua-8, ttr-52, ugt-62, pkal-1, T05B11.7
